# cellular response to inorganic substance (GO:0071241)

Organism: Mus musculus
Source: miEAA, GO Annotations indirect mature

microRNAs (1):
- mmu-miR-122-5p
